Relations of Homo sapiens HEG1 in curated interaction databases, through Pathway Commons

HEG1 interacts with KRIT1 (IntAct/BioGRID) [PMID 23007647, 28514442, 33961781]; LGALS1 (BioGRID) [PMID 33961781]; LGALS3 (IntAct/BioGRID) [PMID 26186194, 28514442, 33961781]; LGALS7 (BioGRID) [PMID 33961781]; LGALS7B (BioGRID) [PMID 33961781]; LGALS8 (IntAct/BioGRID) [PMID 26186194, 28514442, 33961781]; RAB11A (BioGRID) [PMID 34079125, 37232246]; RAB25 (BioGRID) [PMID 37232246]; TGOLN2 (BioGRID) [PMID 35696571]; TOP3B (BioGRID) [PMID 35748872]; VIRMA (BioGRID) [PMID 29507755].
HEG1 is in a complex with KRIT1 (CORUM) [PMID 23814056]; RAP1B (CORUM) [PMID 23814056].